# protein localization to nuclear envelope

Organism: Macaca mulatta
Source: Gene Ontology annotations
Aspect: biological process
Evidence codes: IBA biological aspect of ancestor; IEA electronic annotation

A process in which a protein is transported to, or maintained at, a location within a nuclear envelope.

Genes annotated directly (4):
- LMNA (lamin A/C): involved in, IBA
- LMNB1 (lamin B1): involved in, IBA
- LMNB2 (lamin B2): involved in, IBA
- LOC716654 (torsin A interacting protein 2): involved in, IEA

Further genes annotated to more specific terms (2):
NUP155, TMEM147

Identifier: GO:0090435
Synonyms: protein localization in nuclear envelope
Parent terms: is a protein localization to nucleus
Child terms with annotated genes: protein localization to nuclear inner membrane (2)
